Organism: Caenorhabditis elegans
Source: WormEnrichr library Anatomy GeneRIF
Set type: genes linked to the term through PubMed papers that mention both

Genes (9):
- cdc-25.2 (M-phase inducer phosphatase;M-phase inducer phosphatase cdc-25.2)
- dep-1 (Receptor-type tyrosine-protein phosphatase dep-1)
- gld-2 (Poly(A) RNA polymerase gld-2;polynucleotide adenylyltransferase)
- mapk-15 (Mitogen-activated protein kinase 15)
- ndc-80 (Kinetochore protein ndc-80)
- nfm-1 (FERM domain-containing protein)
- pat-3 (Integrin beta pat-3)
- pkd-2 (Polycystin-2)
- unc-54 (Myosin-4)

Gene set: tail
